GO term: dendritic cell antigen processing and presentation
Species: Danio rerio
Database: Gene Ontology annotations
Description: The process in which a dendritic cell expresses antigen (peptide or lipid) on its cell surface in association with an MHC protein complex.
Identifier: GO:0002468
Parent terms: is a antigen processing and presentation
Aspect: biological process
Evidence codes: IDA direct assay

Genes annotated directly (3):
- cd209 (CD209 molecule): acts upstream of or within, IDA PMID:25445909
- cd83 (CD83 molecule): acts upstream of or within, IDA PMID:25445909
- cd86 (CD86 molecule): acts upstream of or within, IDA PMID:25445909
